Organism: Rattus norvegicus
Source: Alliance of Genome Resources disease annotations
Evidence codes: IEA electronic annotation; IEP expression pattern

Associated genes (14):
- Pgf (placental growth factor): marker via orthology, IEA based on PGF (Hsa)
- Bmp7 (bone morphogenetic protein 7): marker, IEP PMID:16034630
- Ambp (alpha-1-microglobulin/bikunin precursor): marker via orthology, IEA based on AMBP (Hsa)
- Cfb (complement factor B): marker via orthology, IEA based on CFB (Hsa)
- Tlr1 (toll-like receptor 1): implicated via orthology, IEA based on TLR1 (Hsa)
- Ace (angiotensin I converting enzyme): marker via orthology, IEA based on ACE (Hsa)
- Il1rn (interleukin 1 receptor antagonist): marker via orthology, IEA based on IL1RN (Hsa)
- Calca (calcitonin-related polypeptide alpha): marker via orthology, IEA based on CALCA (Hsa)
- Cyb5a (cytochrome b5 type A): marker, IEP PMID:9848217
- Retn (resistin): marker via orthology, IEA based on RETN (Hsa)
- Il3 (interleukin 3): marker, IEP PMID:18214547
- Crp (C-reactive protein): marker, IEP PMID:21797109
- Cxcr1 (C-X-C motif chemokine receptor 1): implicated via orthology, IEA based on CXCR1 (Hsa)
- B2m (beta-2 microglobulin): marker, IEP PMID:21797109

Further genes annotated to more specific terms (2):
- Cxcr2 (C-X-C motif chemokine receptor 2)
- Rbp4 (retinol binding protein 4)

Disease: pyelonephritis
Inflammation of the KIDNEY involving the renal parenchyma (the NEPHRONS); KIDNEY PELVIS; and KIDNEY CALICES. It is characterized by ABDOMINAL PAIN; FEVER; NAUSEA; VOMITING; and occasionally DIARRHEA.
Identifier: DOID:11400
Synonyms: Necrotizing Pyelonephritis; Pyelonephritis, Acute Necrotizing
Parent terms: is a interstitial nephritis; is a pyelitis
Child terms with annotated genes: acute pyelonephritis (2)
